Organism: Mus musculus
Source: Gene Ontology annotations
Aspect: biological process
Evidence codes: IBA biological aspect of ancestor; IDA direct assay; IEA electronic annotation; IGI genetic interaction; IMP mutant phenotype; ISO sequence orthology; ISS sequence or structural similarity

Genes annotated directly (18):
- Abcc9 (ATP-binding cassette, sub-family C member 9): acts upstream of or within, IMP PMID:24648545
- Acox1 (acyl-Coenzyme A oxidase 1, palmitoyl): involved in, IMP PMID:20195242; ISO
- Adipoq (adiponectin, C1Q and collagen domain containing): acts upstream of or within, IDA PMID:12802337
- Adipor1 (adiponectin receptor 1): involved in, IEA; ISO; ISS PMID:12802337
- Adipor2 (adiponectin receptor 2): involved in, ISS PMID:12802337
- Alox12 (arachidonate 12-lipoxygenase): involved in, IDA PMID:25293588; ISS; IEA; ISO
- Alox15 (arachidonate 15-lipoxygenase): involved in, ISS
- C1qtnf9 (C1q and tumor necrosis factor related protein 9): acts upstream of or within, IDA (occurs in liver) PMID:23842676; IDA (occurs in skeletal muscle tissue) PMID:23842676; ISO PMID:23842676 | involved in, IBA
- Cd36 (CD36 molecule): involved in, ISO
- Cp (ceruloplasmin): acts upstream of or within, IDA PMID:36261001
- Cygb (cytoglobin): involved in, ISO
- Cyp4b1 (cytochrome P450, family 4, subfamily b, polypeptide 1): involved in, IDA PMID:7639529
- Fabp1: acts upstream of or within, IMP (occurs in serum; has input 3-hydroxybutyrate) PMID:14534295; IMP (occurs in hepatocyte; has input hexadecanoic acid) PMID:14656998; IMP (occurs in liver) PMID:14656998; IMP (occurs in plasma) PMID:14656998; 9 more
- Hao2 (hydroxyacid oxidase 2): involved in, IEA; ISO
- Mapk14 (mitogen-activated protein kinase 14): acts upstream of or within, IMP PMID:12802337
- Pparg (peroxisome proliferator activated receptor gamma): involved in, ISO
- Prkaa1 (protein kinase, AMP-activated, alpha 1 catalytic subunit): acts upstream of or within, IMP PMID:12802337
- Scp2 (sterol carrier protein 2, liver): acts upstream of or within, IGI with Fabp1 PMID:29307784 | involved in, IEA

Genes annotated directly: involved in, ISO; IEA (5):
- Acacb (acetyl-Coenzyme A carboxylase beta)
- Gcdh (glutaryl-Coenzyme A dehydrogenase)
- Mlycd (malonyl-CoA decarboxylase)
- Por (cytochrome p450 oxidoreductase)
- Ppard (peroxisome proliferator activator receptor delta)

Further genes annotated to more specific terms (65):
- Crot (carnitine O-octanoyltransferase)
- Adh4 (alcohol dehydrogenase 4 (class II), pi polypeptide)
- Ech1 (enoyl coenzyme A hydratase 1, peroxisomal)
- Acaa2 (acetyl-CoA acyltransferase 2)
- Hsd17b4 (hydroxysteroid (17-beta) dehydrogenase 4)
- Lep (leptin)
- Abcd3 (ATP-binding cassette, sub-family D member 3)
- Acox3 (acyl-Coenzyme A oxidase 3, pristanoyl)
- Ivd (isovaleryl coenzyme A dehydrogenase)
- Hacl2 (2-hydroxyacyl-CoA lyase 2)
- Eci2 (enoyl-Coenzyme A delta isomerase 2)
- Hao1 (hydroxyacid oxidase 1, liver)
- Cpt2 (carnitine palmitoyltransferase 2)
- Cpt1a (carnitine palmitoyltransferase 1a, liver)
- Acads (acyl-Coenzyme A dehydrogenase, short chain)
- Abcd2 (ATP-binding cassette, sub-family D member 2)
- Phyh (phytanoyl-CoA hydroxylase)
- Crat (carnitine acetyltransferase)
- Abcd4 (ATP-binding cassette, sub-family D member 4)
- Cyp4f18 (cytochrome P450, family 4, subfamily f, polypeptide 18)
- Etfb (electron transferring flavoprotein, beta polypeptide)
- Acat1 (acetyl-Coenzyme A acetyltransferase 1)
- Cpt1b (carnitine palmitoyltransferase 1b, muscle)
- Slc27a2
- Eci3 (enoyl-Coenzyme A delta isomerase 3)
- Hsd17b10 (hydroxysteroid (17-beta) dehydrogenase 10)
- Adh5 (alcohol dehydrogenase 5 (class III), chi polypeptide)
- Cyp4v3 (cytochrome P450, family 4, subfamily v, polypeptide 3)
- Acad12 (acyl-Coenzyme A dehydrogenase family, member 12)
- Hadha (hydroxyacyl-CoA dehydrogenase trifunctional multienzyme complex subunit alpha)
- Eci1 (enoyl-Coenzyme A delta isomerase 1)
- Acaa1b (acetyl-Coenzyme A acyltransferase 1B)
- Acad11 (acyl-Coenzyme A dehydrogenase family, member 11)
- Acadvl (acyl-Coenzyme A dehydrogenase, very long chain)
- Acadm (acyl-Coenzyme A dehydrogenase, medium chain)
- Hacl1 (2-hydroxyacyl-CoA lyase 1)
- Abcd1 (ATP-binding cassette, sub-family D member 1)
- Ehhadh (enoyl-Coenzyme A, hydratase/3-hydroxyacyl Coenzyme A dehydrogenase)
- Acadl (acyl-Coenzyme A dehydrogenase, long-chain)
- Ppara (peroxisome proliferator activated receptor alpha)
- Pex5 (peroxisomal biogenesis factor 5)
- Hadhb (hydroxyacyl-CoA dehydrogenase trifunctional multienzyme complex subunit beta)
- Acoxl (acyl-Coenzyme A oxidase-like)
- Auh (AU RNA binding protein/enoyl-coenzyme A hydratase)
- Acad10 (acyl-Coenzyme A dehydrogenase family, member 10)
- Bdh2 (3-hydroxybutyrate dehydrogenase, type 2)
- Etfdh (electron transferring flavoprotein, dehydrogenase)
- Echdc1 (enoyl Coenzyme A hydratase domain containing 1)
- Cyp4f15 (cytochrome P450, family 4, subfamily f, polypeptide 15)
- Pex2 (peroxisomal biogenesis factor 2)
- Slc25a17 (solute carrier family 25 (mitochondrial carrier, peroxisomal membrane protein), member 17)
- Adh7 (alcohol dehydrogenase 7 (class IV), mu or sigma polypeptide)
- Acox2 (acyl-Coenzyme A oxidase 2, branched chain)
- Pex7 (peroxisomal biogenesis factor 7)
- Sesn2 (sestrin 2)
- Pex13 (peroxisomal biogenesis factor 13)
- Acsbg2 (acyl-CoA synthetase bubblegum family member 2)
- Etfa (electron transferring flavoprotein, alpha polypeptide)
- Acaa1a (acetyl-Coenzyme A acyltransferase 1A)
- Echdc2 (enoyl Coenzyme A hydratase domain containing 2)
- Decr1 (2,4-dienoyl CoA reductase 1, mitochondrial)
- Mtln (mitoregulin)
- Aldh1l2 (aldehyde dehydrogenase 1 family, member L2)
- Echs1 (enoyl Coenzyme A hydratase, short chain, 1, mitochondrial)
- Hadh (hydroxyacyl-Coenzyme A dehydrogenase)

GO term: fatty acid oxidation
The removal of one or more electrons from a fatty acid, with or without the concomitant removal of a proton or protons, by reaction with an electron-accepting substance, by addition of oxygen or by removal of hydrogen.
Identifier: GO:0019395
Parent terms: is a fatty acid metabolic process; is a lipid oxidation
Child terms with annotated genes: fatty acid alpha-oxidation (6); fatty acid beta-oxidation (60); fatty acid omega-oxidation (6)
